Disease: polycystic liver disease 1
Species: Xenopus laevis
Database: Alliance of Genome Resources disease annotations
Description: A polycystic disease characterized by the presence of multiple liver cysts of biliary epithelial origin that has material basis in heterozygous mutation in the PRKCSH gene on chromosome 19p13.
Identifier: DOID:0060980
Synonyms: Isolated autosomal dominant polycystic liver disease; Isolated polycystic liver disease; PCLD1; polycystic liver disease 1 with or without kidney cysts; PRKCSH-RELATED CONDITION
Parent terms: is a polycystic liver disease
Evidence codes: IEA electronic annotation

Associated genes (4):
- lrp5.L (LDL receptor related protein 5 L homeolog): implicated via orthology, IEA based on LRP5 (Hsa)
- hdac6.L (histone deacetylase 6 L homeolog): marker via orthology, IEA based on HDAC6 (Hsa)
- prkcsh.L (PRKCSH beta subunit of glucosidase II L homeolog): implicated via orthology, IEA based on PRKCSH (Hsa)
- prkcsh.S (PRKCSH beta subunit of glucosidase II S homeolog): implicated via orthology, IEA based on PRKCSH (Hsa)
